GO term: cellular response to phosphate starvation
Species: Xenopus tropicalis
Database: Gene Ontology annotations
Description: Any process that results in a change in state or activity of a cell (in terms of movement, secretion, enzyme production, gene expression, etc.) as a result of deprivation of phosphate.
Identifier: GO:0016036
Parent terms: is a cellular response to starvation
Aspect: biological process
Evidence codes: IBA biological aspect of ancestor

Genes annotated directly (1):
- xpr1 (xenotropic and polytropic retrovirus receptor 1): involved in, IBA
